Organism: Homo sapiens
Source: DSigDB
Evidence: PubChem bioassay activity

Targets (4):
- CYP19A1 (cytochrome P450 family 19 subfamily A member 1)
- PPARG (peroxisome proliferator activated receptor gamma)
- AR (androgen receptor): Ratio Potency (uM) 32.7263 uM
- NR1H4 (nuclear receptor subfamily 1 group H member 4)

Compound: mevinphos
